# FOS

Organism: Homo sapiens
Source: Enrichr library Transcription Factor PPIs
Set type: proteins that physically interact with the named protein or belong to its complex

Genes (199):
AGTPBP1, AMY2B, ANP32E, APLP1, APP, AR, ARL6IP4, ATF2, ATF4, ATF7, ATP5ME, ATRNL1, BARX2, BATF, BCL3, BTBD10, BUD23, CABP1, CACYBP, CAMSAP2, CARM1, CCDC158, CCL3, CCND1, CDK2,
CDK4, CEBPG, CFAP57, CHMP3, CLU, COPS4, CREBBP, CSNK2A1, CSNK2A2, CTNNB1, CUL2, CXCL8, CYLD, DDIT3, DDX17, EDF1, EEF1D, EGFR, ELK1, ELK4, EP300, EP400, EPHB2, ESF1, ESR1,
ETS1, ETS2, FAM50A, FHL2, FIP1L1, FOSL2, FRK, GAMT, GATA4, GDNF, GLB1, GNL2, GRHPR, GTF2E2, GTF2F1, GTF2F2, HDAC2, HHEX, HNF1A, HRAS, HSP90B1, HSPA1B, IDS, IFNB1, IKBKB,
IKBKG, IL6, IRF9, JUN, JUNB, JUND, KDM2A, LAS1L, LMNA, LRRC59, MAF, MAN1A2, MAP1B, MAP3K7, MAPK1, MAPK14, MAPK3, MAPK7, MAPK8, MAPK9, MARK3, MATR3, MAZ, MITF, MMP1,
MTERF4, MYC, NACA, NCOA1, NCOA2, NCOA3, NCOA6, NCOR2, NEFM, NFATC2, NFATC3, NFE2L2, NFKB1, NMI, NR3C1, NTRK3, NUCLEOLIN, OPTN, PIK3R1, PIN1, PKNOX2, PKP2, PML, PNN, POLR2E,
PPIG, PPM1B, PPP1R12A, PRKACA, PRKCA, PSMC5, RB1, RBM6, RELA, RGS7, RIT2, RPS11, RPS17, RPS25, RPS6KA1, RPS6KA2, RPS6KA3, RPS6KA4, RPS6KB1, RRP12, RUNX1, RUNX2, SBF2, SCHIP1, SERBP1,
SET, SF3A3, SIRT1, SLC4A10, SMAD2, SMAD3, SMARCA2, SMARCB1, SMARCD1, SNAPC5, SPI1, SRA1, STAT1, STAT3, SUMO1, SUMO2, SUMO3, SUMO4, SUPT6H, TAF1, TBP, TCL1A, TLN2, TMSB10, TNF,
TPR, TRIP6, TRO, TSC22D3, TSPAN2, TSPYL4, TUBB2B, UBC, UBE2D1, UBE2I, UBE2L3, UBR1, USF2, USP16, VDR, VEGFD, XBP1, YWHAB, YY1, ZFP91, ZFYVE9, ZNF133, ZNF622, ZNF652
